KRTAP19-4 (Homo sapiens): relations recorded in curated interaction databases

KRTAP19-4 interacts with CCT6B (BioGRID) [PMID 33961781]; EXOG (BioGRID) [PMID 33961781]; FAM136A (BioGRID) [PMID 33961781]; GPSM3 (IntAct/BioGRID) [PMID 32296183]; KLHL42 (IntAct/BioGRID) [PMID 32296183]; LASP1 (IntAct/BioGRID) [PMID 32296183]; NLN (BioGRID) [PMID 33961781]; NOXA1 (IntAct/BioGRID) [PMID 32296183]; PLGRKT (BioGRID) [PMID 33961781]; ZMPSTE24 (BioGRID) [PMID 33961781].